cysteinyl-tRNA aminoacylation
Drosophila melanogaster, Gene Ontology annotations

The process of coupling L-cysteine to cysteinyl-tRNA, catalyzed by cysteinyl-tRNA synthetase. A cysteinyl-tRNA synthetase is a class-I synthetase. The activated amino acid is transferred to the 2'-OH group of a cysteine-accepting tRNA. The 2'-O-aminoacyl-tRNA will ultimately migrate to the 3' position via transesterification.

Identifier: GO:0006423
Parent terms: is a tRNA aminoacylation for protein translation
Aspect: biological process
Evidence codes: IBA biological aspect of ancestor; IEA electronic annotation; ISS sequence or structural similarity; TAS traceable author statement

Genes annotated directly (2):
- CysRS (Cysteinyl-tRNA synthetase): involved in, TAS PMID:26761199; IEA; ISS; IBA
- CysRS-m (Cysteinyl-tRNA synthetase, mitochondrial): involved in, TAS PMID:26761199; IEA; IBA
